Organism: Homo sapiens
Source: ChEA3 tissue library, adipose
Content: genes co-expressed with the factor in samples of this tissue

Co-expressed genes (300):
SLC20A1P1, PUDPP3, AC005794.1, MOB1AP1, MAS1LP2, IGHV8-51-1, RP11-221H10.1, RP11-539D10.2, OR5BN2P, RP11-481A20.8, CTD-2144E22.11, USP9YP18, AKR1B1P8, OFD1P8Y, RP11-326A19.2, RP11-402D21.3, OR5W2, RP11-79C23.1, GUSBP10, APOBEC3AP1, TRIM60P16, IGHVIII-13-1, RP11-158C21.3, RP11-210L7.1, OR7A11P,
EIF4A3P1, NEK4P1, RP11-69H14.9, RP11-802H3.1, CST9LP1, LLNLF-136C3.1, PRDX4P1, RPSAP65, AC108059.1, CLUHP1, RP11-25D10.1, RP5-947P14.2, MS4A13, OR5H15, CRYGEP, RP11-480D4.5, BRK1P2, RP11-775B15.3, AC007064.22, CRIPTOP1, RP1-101K10.4, AC011233.2, LRRC34P1, PRLH, RP11-641A6.8,
MRPL57P1, RP11-407A16.8, NPAP1P7, RP1-202I21.3, DLGAP5P1, RP11-493E3.2, AC009963.4, RP11-726G23.12, CYP4F36P, AC010731.6, TRAV32, AC106883.1, AC133104.2, SPATS1, RP6-166C19.14, VN1R32P, ELOCP13, RP11-715L17.1, RP5-859I17.2, CTD-2533K21.3, RPL19P1, FTH1P6, RP1-81D8.5, MTCO3P30, RP11-507A3.1,
RP11-335M9.1, KRT16P5, CDY3P, RP11-424I3.1, RP11-191H23.1, RP11-498M14.2, AC134915.1, IGLVVII-41-1, GAPDHP57, AC078899.4, IGKV1OR2-118, ABC13-48559800H2.2, COX6B1P7, CH17-118O6.4, CCDC166, RP11-307N16.7, RP11-158O16.1, RP11-224P11.1, RP11-521P1.1, OOSP2, MIX23P2, MTCO2P24, XKRYP3, RP11-393N21.1, RP11-144A16.3,
RP11-336A10.7, RBMY2HP, USP9YP32, USP9YP7, RP11-285A15.1, OR4S2, LA16C-4G1.4, CTC-457E21.10, AC006366.3, RP11-585K6.2, SLC66A2P1, CHCHD2P1, RP11-715F10.6, RP1-292L20.2, OR5D2P, MRPS36P3, AC010184.1, NMS, OR7G15P, HIGD1AP3, RP11-593F5.1, KRT8P38, OR4F14P, RP11-275O18.1, RP3-364H10.1,
RP11-448N3.1, CTC-788C1.2, S100A7P3, IGLVI-20, RP11-489M13.2, RP4-668E10.3, OR4K13, CKBP1, OR4A1P, RP11-601H16.1, OR2P1P, TAAR9, RP11-1118M6.2, DEFA11P, HSPE1P20, IGLJ5, MTND5P22, RP11-536C10.14, KRT19P6, IGHV7-27, RP11-169I9.2, RP11-89M20.1, IGHVII-60-1, RP11-284L19.1, RP11-846F4.10,
OR4C11, USP17L27, USP17L28, USP17L29, USP17L30, IGKV2-36, DUX4L8, IGHVII-78-1, RP11-72M10.7, RP11-1057N3.2, RP11-90K18.1, RP11-197O8.1, AC006160.8, TOMM22P1, CFTRP3, RP11-810P12.6, MRPL42P3, RP11-404F10.5, RP11-275O4.4, RP11-413N13.1, CTD-2323K18.3, RP11-736G13.2, SMC4P1, RPL12P48, AC016908.1,
RP11-746P2.6, OR8D4, GPM6BP3, PRELID3BP1, RARRES2P8, RP11-52B19.8, CYCSP53, LL0XNC01-177E8.2, AC151960.1, MAGEA7P, RP11-166J5.1, KRTAP2-5P, SAPCD2P2, RP11-627K11.5, RP11-355B11.1, AC006539.6, RP11-356K22.1, RP11-120I21.3, LCE3C, RP11-386D6.3, PGAM3P, RP11-153F5.2, RP11-609L23.3, RP11-361F19.1, PHKBP2,
RP11-776A13.2, ZNF736P3Y, NDUFB4P4, IGKV3D-31, OR7D1P, IGKV2OR2-2, RP13-77O11.8, SSX15P, AC009965.1, RP11-234P3.4, ABC12-47043100G14.2, RP11-573M3.4, RP3-481F12.1, CTD-2526L21.2, RP11-157E21.2, RP6-166C19.16, TMEM167AP1, RP11-390C19.1, AC005777.3, RP11-467I20.5, RP5-901A4.5, GTF2IP22, DEFB114, RP11-94P11.3, DNAJA1P6,
RP11-521D12.4, RP11-756D7.1, RP5-866L20.2, ADAM2, IGKV2-23, RP11-293G6__B.8, RP3-377O6.2, RP11-321E2.11, RBMY2UP, RP11-688H10.1, CTC-461H2.3, TSPY15P, GNG5P5, RP11-5P18.11, FAM197Y1P, OR1M4P, RP11-82O2.2, PYY3, RP11-1396O13.15, SNX3P1Y, RP11-167P23.4, C2orf69P4, RP11-289I10.3, RP11-309H21.4, RP13-146A14.1,
NENFP3, RP13-577H12.3, MRPS16P3, AARS1P1, ABC8-43014700C16.1, AC005042.1, AC006335.10, AC006499.9, AC007322.3, AC007322.5, AC007742.3, AC008622.1, AC009121.1, LINC03052, AC010086.5, AC010141.8, AC010154.2, AC010518.3, AC011380.1, AC012363.1, AC016734.1, AC017019.1, AC018902.1, AC022210.1, AC026449.1,
AC055866.1, AC063956.1, AC063956.2, AC069157.1, AC069499.1, AC073130.2, AC087651.1, AC091304.1, AC097463.2, AC098784.1, AC104581.1, AC105009.1, AC126407.1, AC127391.3, AF196972.10, AL049872.1, AL133475.1, AL135842.1, AL138751.1, AL158839.1, AL162426.1, AL356135.1, AP000350.7, AP001506.1, AP001888.1

Transcription factor: FOXR1 (forkhead box R1)
